Organism: Rattus norvegicus
Source: Gene Ontology annotations
Aspect: molecular function
Evidence codes: IBA biological aspect of ancestor; IEA electronic annotation; ISO sequence orthology

Genes annotated directly (5):
- Inpp4a (inositol polyphosphate-4-phosphatase type I A): enables, IBA
- Inpp4b (inositol polyphosphate-4-phosphatase type II B): enables, IBA; ISO
- Inpp5d (inositol polyphosphate-5-phosphatase D): enables, ISO
- Inpp5e (inositol polyphosphate-5-phosphatase E): enables, IEA
- Inpp5k (inositol polyphosphate-5-phosphatase K): enables, IEA; ISO

Further genes annotated to more specific terms (9):
Synj1, Tpte2, Synj2, Ocrl, Pten, Ptprq, Inppl1, Fig4, Inpp5j

GO term: phosphatidylinositol trisphosphate phosphatase activity
Catalysis of the reaction: phosphatidylinositol trisphosphate + H2O = phosphatidylinositol bisphosphate + phosphate.
Identifier: GO:0034594
Parent terms: is a phosphatidylinositol phosphate phosphatase activity
Child terms with annotated genes: phosphatidylinositol-3,4,5-trisphosphate 3-phosphatase activity (4); phosphatidylinositol-3,4,5-trisphosphate 5-phosphatase activity (10)
